# larval dorsal multidendritic neuron ddaD

Organism: Drosophila melanogaster
Source: FlyBase phenotype annotations (phenotypic class, or the anatomical structure affected)

Larval class I multidendritic neuron whose cell body is relatively anterodorsal compared to other multidendritic neurons in the dorsal sensory cluster (Grueber et al., 2002; Orgogozo and Grueber, 2005).

Genes whose perturbation gives this phenotype (10):
- ab (abrupt): ab<clu-1> (somatic clone) PMID:15363392; ab<k02807> (somatic clone) PMID:15363392; ab<k02807> PMID:16547170
- AP-2alpha (Adaptor Protein complex 2, alpha subunit): AP-2α<3> (pupal stage P5, somatic clone) PMID:30142146
- Cul1 (Cullin 1): Cul1<EX> (pupal stage, somatic clone) PMID:24068890
- cv-c (crossveinless c): cv-c<1260> (embryonic stage) PMID:20384791
- heca (headcase): heca<43> PMID:23197702
- N (Notch): N<l1N-ts1> (increased number) PMID:16547170
- Nrg (Neuroglian): Nrg<l3> (heat sensitive)
- shrb (shrub): shrb<4> (somatic clone) PMID:16713958
- Yif1 (Yip1-interacting factor 1): Yif1<10-46> (pupal stage, somatic clone) PMID:29769219
- Yip1d1 (Yip1 domain-containing 1): Yip1d1<1-21> (pupal stage, somatic clone) PMID:29769219; Yip1d1<2-20> (pupal stage, somatic clone) PMID:29769219

Further genes annotated to more specific terms (2):
lola, pnr

Identifier: FBbt:00002028
Parent terms: is a larval dorsal multidendritic neuron; is a larval multidendritic class I neuron
Child terms with annotated genes: abdominal dorsal multidendritic neuron ddaD (2)
